Organism: Rattus norvegicus
Source: Alliance of Genome Resources disease annotations
Evidence codes: IEA electronic annotation

Associated genes (1):
- Slc1a4 (solute carrier family 1 member 4): implicated via orthology, IEA based on SLC1A4 (Hsa), Slc1a4 (Mmu)

Disease: spastic tetraplegia, thin corpus callosum, and progressive microcephaly
An autosomal recessive intellectual developmental disorder characterized by neonatal or infantile onset of spastic tetraplegia, thin corpus callosum, progressive microcephaly, and severely impaired global development that has material basis in homozygous or compound heterozygous mutation in the SLC1A4 gene on chromosome 2p14.
Identifier: DOID:0070537
Synonyms: SLC1A4-related condition; SPASTIC TETRAPLEGIA-THIN CORPUS CALLOSUM-PROGRESSIVE POSTNATAL MICROCEPHALY SYNDROME; SPATCCM
Parent terms: is a autosomal recessive intellectual developmental disorder; is a microcephaly; is a hereditary spastic paraplegia; is a Agenesis of Corpus Callosum
